Set: regulation of NAD(P)H oxidase activity
Species: Homo sapiens
Database: Harmonizome dataset GO Biological Process Annotations 2023
Description: Any process that modulates the activity of the enzyme NAD(P)H oxidase. (Gene Ontology, GO_0033860)
Link: http://amigo.geneontology.org/amigo/term/GO_0033860
Set type: biological process
Association: gene-biological process associations from curated gene annotations
Measurement: association by literature curation

Genes (7):
PARK7, SLAMF8, AGTR1, DRD5, AGT, INS, RFK
